myo-inositol:proton symporter activity
Saccharomyces cerevisiae S288C, Gene Ontology annotations

Enables the transfer of a solute or solutes from one side of a membrane to the other according to the reaction: myo-inositol(out) + H+(out) = myo-inositol(in) + H+(in).

Identifier: GO:0005366
Synonyms: myo-inositol:hydrogen symporter activity
Parent terms: is a myo-inositol transmembrane transporter activity; is a solute:proton symporter activity
Aspect: molecular function
Evidence codes: IBA biological aspect of ancestor

Genes annotated directly: enables, IBA (4):
CIN10, YFL040W, ITR1, ITR2
